# brush border

Organism: Drosophila melanogaster
Source: Gene Ontology annotations
Aspect: cellular component
Evidence codes: IDA direct assay

The dense covering of microvilli on the apical surface of an epithelial cell in tissues such as the intestine, kidney, and choroid plexus; the microvilli aid absorption by increasing the surface area of the cell.

Genes annotated directly (5):
- mdu (meduse): located in, IDA PMID:36997641
- Myo61F (Myosin 61F): located in, IDA PMID:17855510; IDA PMID:25659376
- Nha1 (Na[+]/H[+] hydrogen antiporter 1): located in, IDA PMID:18628302
- Nha2 (Na[+]/H[+] hydrogen antiporter 2): located in, IDA PMID:18628302
- Vha55 (Vacuolar H[+]-ATPase 55kD subunit): located in, IDA PMID:16735441

Further genes annotated to more specific terms (3):
- Cad99C (Cadherin 99C)
- cta (concertina)
- pHCl-2 (pH-sensitive chloride channel 2)

Identifier: GO:0005903
Parent terms: is a cluster of actin-based cell projections; part of apical part of cell
Child terms with annotated genes: brush border membrane (3)
